# abnormal mitochondrial physiology

Organism: Mus musculus (genes given as human orthologs)
Source: Harmonizome dataset MPO Gene-Phenotype Associations
Set type: phenotype
Association: gene-phenotype associations from phenotyping studies of knockout mice
Measurement: association by various assays depending on phenotype

any functional anomaly of the cellular organelles responsible for energy production (Mammalian Phenotype Ontology, MP_0006036)

Genes (98):
- AIFM1 (apoptosis inducing factor mitochondria associated 1)
- SLC25A19 (solute carrier family 25 member 19)
- MTFR1 (mitochondrial fission regulator 1)
- PARK7 (Parkinsonism associated deglycase)
- PNPT1 (polyribonucleotide nucleotidyltransferase 1)
- CISD1 (CDGSH iron sulfur domain 1)
- CLTRN (collectrin, amino acid transport regulator)
- MFN2 (mitofusin 2)
- ESRRG (estrogen related receptor gamma)
- COX17 (cytochrome c oxidase copper chaperone COX17)
- TFAM (transcription factor A, mitochondrial)
- AK1 (adenylate kinase 1)
- PINK1 (PTEN induced kinase 1)
- MT-CO1 (mitochondrially encoded cytochrome c oxidase I)
- FTH1 (ferritin heavy chain 1)
- MTERF2 (mitochondrial transcription termination factor 2)
- ABCB10 (ATP binding cassette subfamily B member 10)
- C1QBP (complement C1q binding protein)
- AFG3L2 (AFG3 like matrix AAA peptidase subunit 2)
- CISD2 (CDGSH iron sulfur domain 2)
- NDUFS6 (NADH:ubiquinone oxidoreductase subunit S6)
- TYK2 (tyrosine kinase 2)
- IMMP2L (inner mitochondrial membrane peptidase subunit 2)
- PPARGC1B (PPARG coactivator 1 beta)
- BIRC5 (baculoviral IAP repeat containing 5)
- UQCRFS1 (ubiquinol-cytochrome c reductase, Rieske iron-sulfur polypeptide 1)
- TOP1MT (DNA topoisomerase I mitochondrial)
- NDUFAF2 (NADH:ubiquinone oxidoreductase complex assembly factor 2)
- COQ7 (coenzyme Q7, hydroxylase)
- SUCLA2 (succinate-CoA ligase ADP-forming subunit beta)
- CERT1 (ceramide transporter 1)
- HPRT1 (hypoxanthine phosphoribosyltransferase 1)
- BID (BH3 interacting domain death agonist)
- THBS1 (thrombospondin 1)
- LEP (leptin)
- MT-ND6 (mitochondrially encoded NADH dehydrogenase 6)
- CHDH (choline dehydrogenase)
- TGM2 (transglutaminase 2)
- PTCD2 (pentatricopeptide repeat domain 2)
- POLG2 (DNA polymerase gamma 2, accessory subunit)
- NOS1 (nitric oxide synthase 1)
- VCP (valosin containing protein)
- GPX4 (glutathione peroxidase 4)
- UCP3 (uncoupling protein 3)
- NDUFS4 (NADH:ubiquinone oxidoreductase subunit S4)
- NOA1 (nitric oxide associated 1)
- SLC25A23 (solute carrier family 25 member 23)
- PRKN (parkin RBR E3 ubiquitin protein ligase)
- CD47 (CD47 molecule)
- SCO2 (synthesis of cytochrome C oxidase 2)
- GAMT (guanidinoacetate N-methyltransferase)
- UCP1 (uncoupling protein 1)
- VDAC3 (voltage dependent anion channel 3)
- HSPD1 (heat shock protein family D (Hsp60) member 1)
- PNPLA8 (patatin like domain 8, phospholipase A2)
- OPA1 (OPA1 mitochondrial dynamin like GTPase)
- LBR (lamin B receptor)
- MIR378A (microRNA 378a)
- SOD2 (superoxide dismutase 2)
- UCP2 (uncoupling protein 2)
- COQ9 (coenzyme Q9)
- MMUT (methylmalonyl-CoA mutase)
- APAF1 (apoptotic peptidase activating factor 1)
- HSPB2 (heat shock protein family B (small) member 2)
- LCLAT1 (lysocardiolipin acyltransferase 1)
- TFB1M (transcription factor B1, mitochondrial)
- LEPR (leptin receptor)
- DNM1L (dynamin 1L)
- PDSS2 (decaprenyl diphosphate synthase subunit 2)
- FBXL5 (F-box and leucine rich repeat protein 5)
- OTC (ornithine transcarbamylase)
- PPIF (peptidylprolyl isomerase F)
- CAV1 (caveolin 1)
- MFN1 (mitofusin 1)
- MTM1 (myotubularin 1)
- EGLN2 (egl-9 family hypoxia inducible factor 2)
- ABCB6 (ATP binding cassette subfamily B member 6 (LAN blood group))
- PARL (presenilin associated rhomboid like)
- TK2 (thymidine kinase 2)
- CASP9 (caspase 9)
- SURF1 (SURF1 cytochrome c oxidase assembly factor)
- SQSTM1 (sequestosome 1)
- THEM5 (thioesterase superfamily member 5)
- OPA3 (outer mitochondrial membrane lipid metabolism regulator OPA3)
- SNCA (synuclein alpha)
- KCNA1 (potassium voltage-gated channel subfamily A member 1)
- GPX1 (glutathione peroxidase 1)
- POLG (DNA polymerase gamma, catalytic subunit)
- BCS1L (BCS1 ubiquinol-cytochrome c reductase complex chaperone)
- RNASEH1 (ribonuclease H1)
- THRA (thyroid hormone receptor alpha)
- DNAJC15 (DnaJ heat shock protein family (Hsp40) member C15)
- PNP (purine nucleoside phosphorylase)
- SDHD (succinate dehydrogenase complex subunit D)
- PDX1 (pancreatic and duodenal homeobox 1)
- TP63 (tumor protein p63)
- MED30 (mediator complex subunit 30)
- SNPH (syntaphilin)

Link: http://www.informatics.jax.org/searches/Phat.cgi?id=MP:0006036
